Organism: Saccharomyces cerevisiae S288C
Source: Saccharomyces Genome Database phenotype annotations

Genes whose perturbation gives this phenotype (1):
- ORC1 (origin recognition complex subunit 1): reduction of function, classical genetics PMID:18393942

Phenotype: cell cycle progression in S phase: decreased rate
Progression of cells through S phase, the part of the mitotic cell cycle where DNA synthesis occurs.
